Organism: Homo sapiens
Source: Harmonizome dataset DepMap CRISPR Gene Dependency
Set type: cell line
Association: gene-cell line associations by sensitivity of cell line to gene knockdown
Measurement: relative cell proliferation

Genes (488):
RNF144B, SLC7A9, RGS9BP, RHPN2, SLC1A3, CEP89, MTMR12, PPP1R1B, NUDT19, JAG1, HSD17B1, HOXA3, PCDHA7, TCEA2, OCRL, SIRT1, EHF, TMEM138, GSK3B, PIP4K2B, AP2A2, TNFAIP3, PCGF2, ARL5C, FBXO47,
NR1D1, ANKRD27, ZPBP2, ASH1L, NR2F2, PNMT, SHISA9, TNIP1, RIC8B, ANAPC7, PROK2, UBR3, RGL2, SLC4A2, QTRT2, LASP1, FBXW7, SLC15A4, TMEM121B, OPRL1, ZC3H15, NFIC, SEMA3G, FOSL2, STIMATE,
FAM13B, CEBPB, SYCE1, SHH, NFKB2, NOL4, FBXL17, DUSP3, RANBP10, MECOM, IRX4, MEOX1, RSBN1L, FEZF1, LRRC7, RP1, C19orf12, RANBP17, SLC25A17, KIFC2, CYLD, CTTNBP2NL, CSK, ADRB2, ARHGAP29,
OR52E2, DENND11, DRD3, PPP1R37, FOXE1, CLPSL1, PAX8, IL17RA, TSHZ3, ZSCAN10, G6PC1, MIEN1, TGIF1, RBBP8NL, HELB, GNG11, RNF130, MAN1A2, OSER1, UBTD2, NEUROD2, FYRD1, PCDHA10, APEX2, GP1BB,
STRN3, UCMA, RIF1, ANXA4, PARD6B, SPINT2, KDM1B, CST5, SPATA12, KHDC4, FZR1, STARD3, MOB3A, COL5A1, CCNE1, SPINDOC, HOXA1, FBXL20, VPS4B, HOXA2, PPIC, CHRNA10, CACNB1, LRRC3, SLC2A4RG,
ACAD11, GTSE1, PAK2, ARFGEF3, NRIP2, WDR88, PRSS33, SAMD4A, ZCCHC2, TNR, WNT9B, DDX19B, JMJD8, RNF44, ATF7IP, ACER1, ZNF536, PCDHGA8, MTMR3, MEMO1, PSMC3IP, PRR3, NR2C1, PTTG1IP, CLDN10,
MNT, ADA2, DPY19L3, LDHAL6A, KIAA1191, RAPGEF3, TCL1A, SEMA5B, CABYR, TMEM141, STK35, AP3D1, SPATS2, IQCK, ZNF524, C15orf61, WNK4, CTAG2, HVCN1, PITPNA, CXCL5, CBLL1, EIF2AK4, GLUL, ZNF608,
HBEGF, TRIT1, IGSF6, PSD3, UBE3C, ITGA3, HS3ST5, RELL1, SNRPN, SPINT1, KTN1, PLXDC1, TGFBRAP1, TYMP, PERP, HOXA4, TRA2A, COL11A1, ADAMTS5, KDR, MKI67, FUT7, LSM14B, DGCR6, ASB11,
CRYBB2, TMEM260, KRT37, KRTAP4-6, CCDC85B, OGA, EOGT, KLKB1, ARHGAP23, CDH17, SERINC2, PROCR, SELENOP, FBXO42, MRTFA, RAB31, COL4A4, C12orf43, ANKRD1, MPI, TMEM167B, TVP23A, MAP10, GIT2, CRK,
EZH1, DNAH12, FSD1, UAP1, PMEPA1, VAMP3, TH, DNMT3L, NRARP, SOX17, PRSS54, SLC12A2, SLC35A5, SIRPB2, OR4A5, DOLPP1, FAM53A, PRR7, ZCCHC10, KREMEN2, DNAJB12, NAGA, GRK2, SLC46A2, WIPF2,
RHNO1, PGAP3, TREML4, IZUMO4, OR5AK2, LAMA1, CASK, USP15, GJC1, BCAS4, LRRC14, TRIP12, CORIN, OXNAD1, GLT8D1, EPHB6, TRIM25, WBP1L, NUP62CL, GRB7, FAM162A, ALDH7A1, VSTM2B, FLYWCH2, COMT,
TNFRSF6B, CD151, PPP1R12B, OR1G1, PSPN, RND2, ARL10, DPM2, EGFR, ZNF579, EHBP1L1, ATP7B, KRABD5, PPM1A, OTUD5, PARP14, UBE2G2, MEGF8, DACT2, CELF1, ERI2, MX1, LGALS7B, PGGHG, CUX2,
CYRIB, ACSM2B, RTN1, CIB4, KRTAP13-3, ANKRD23, FAAP24, SOCS4, OR5B17, VEZF1, EIPR1, SERPINE1, SLC5A11, OXTR, MAEA, E2F3, FZD8, MYL12A, CPNE1, KDM1A, INPP5E, AOC3, DEGS1, ITPRIPL2, RSPRY1,
LRRC3C, FAP, NAGLU, TSPAN33, C1QTNF8, SH3TC1, FMNL1, NUPR2, RNF31, IFNL3, TMEM158, SCN2A, ATG16L2, TBCCD1, STRN4, SPANXN1, TCAP, ANKEF1, ZNF281, TNFRSF9, SLC23A1, PPP6R3, TP53BP2, SOX18, SNTB1,
TNF, CALCR, XTBD1, EGLN2, PDLIM5, CKLF, CCDC6, NPEPPS, CCT8L2, SCARF1, SZRD1, TRMO, RNF115, STRIP1, OR4S1, RFNG, EIF4E3, LDLRAD3, TAC1, LIG1, CXCL1, VPS8, ERICH5, ZZZ3, TSPAN4,
STK16, KNG1, ZC3H14, ZNF37A, SCYL3, TCHHL1, CTBP2, SEPTIN5, ASXL3, SOST, NOSIP, TXNDC2, SLC43A2, NFKBIZ, NCOA4, QNG1, LRRTM2, IL26, TPP1, CSNK2A2, ZNF697, ACP2, TMPRSS7, ZNF174, KYAT3,
SLCO2A1, CABP7, TAS2R43, GJA8, PRAMEF14, CLEC12A, RAB5IF, GOLM1, KPNA4, TNN, TMCC1, RBP4, PTPRN, REC114, CALHM2, ARHGEF35, NFKBIB, TMUB2, RSRC2, SMIM10, THUMPD1, TRAF2, TMEM106A, CBARP, C6orf47,
C17orf78, FOXO4, RGS20, DAZAP1, KRTAP17-1, CABS1, OR51D1, PCBD2, TMEM259, CSNK2A1, GFPT2, ZNF311, ORC2, SIRT7, CNTN6, PTRHD1, EFCC1, SFT2D2, ASB1, SBF2, MTHFD1L, RHCG, PLEKHH3, DLGAP5, VGLL4,
SLC38A2, METTL9, PPIP5K1, TFPT, ARHGEF7, OR6K3, CNNM3, MID1IP1, MGAT1, ABHD14B, NPTN, DMBT1, RRAGC, VAV2, RNF166, PPP4R3B, PSRC1, OR51I2, COL17A1, GOLGB1, CCDC43, STAT5A, ZDHHC4, TBX1, EGR3,
PCDHGA7, TRAPPC2L, TRNAU1AP, SLX4IP, TRAPPC10, VPS45, GPR62, PPY, DERL2, ZXDA, NEXMIF, CTNNA1, RILPL1

Set: TEN
Link: https://depmap.org/portal/cell_line/ACH-000397
